# Lobar Pneumonia

Organism: Homo sapiens
Source: Enrichr library DisGeNET
Set type: genes associated with a disease
Resource: https://www.disgenet.org

Genes (80):
- ABCF1 (ATP binding cassette subfamily F member 1)
- ACTB (actin beta)
- AGT (angiotensinogen)
- AHR (aryl hydrocarbon receptor)
- CASP1 (caspase 1)
- CCL11 (C-C motif chemokine ligand 11)
- CCL17 (C-C motif chemokine ligand 17)
- CCL19 (C-C motif chemokine ligand 19)
- CCL2 (C-C motif chemokine ligand 2)
- CCL20 (C-C motif chemokine ligand 20)
- CCL24 (C-C motif chemokine ligand 24)
- CCL4 (C-C motif chemokine ligand 4)
- CCL5 (C-C motif chemokine ligand 5)
- CCL7 (C-C motif chemokine ligand 7)
- CCL8 (C-C motif chemokine ligand 8)
- CCR1 (C-C motif chemokine receptor 1)
- CCR2 (C-C motif chemokine receptor 2)
- CCR6 (C-C motif chemokine receptor 6)
- CCR9 (C-C motif chemokine receptor 9)
- CD40LG (CD40 ligand)
- CDKN3 (cyclin dependent kinase inhibitor 3)
- CEBPD (CCAAT enhancer binding protein delta)
- CRP (C-reactive protein)
- CSF2 (colony stimulating factor 2)
- CX3CL1 (C-X3-C motif chemokine ligand 1)
- CXCL1 (C-X-C motif chemokine ligand 1)
- CXCL5 (C-X-C motif chemokine ligand 5)
- CXCL9 (C-X-C motif chemokine ligand 9)
- CXCR2 (C-X-C motif chemokine receptor 2)
- CXCR3 (C-X-C motif chemokine receptor 3)
- DOCK3 (dedicator of cytokinesis 3)
- HMOX1 (heme oxygenase 1)
- IFNG (interferon gamma)
- IL13 (interleukin 13)
- IL17A (interleukin 17A)
- IL17D (interleukin 17D)
- IL18 (interleukin 18)
- IL1B (interleukin 1 beta)
- IL1R1 (interleukin 1 receptor type 1)
- IL1R2 (interleukin 1 receptor type 2)
- IL27 (interleukin 27)
- IL2RB (interleukin 2 receptor subunit beta)
- IL33 (interleukin 33)
- IL37 (interleukin 37)
- IL4 (interleukin 4)
- IL5RA (interleukin 5 receptor subunit alpha)
- IL6 (interleukin 6)
- IL6ST (interleukin 6 cytokine family signal transducer)
- IRAK3 (interleukin 1 receptor associated kinase 3)
- ITGB2 (integrin subunit beta 2)
- LCN2 (lipocalin 2)
- MBL2 (mannose binding lectin 2)
- MBL3P (mannose-binding lectin family member 3, pseudogene)
- MED1 (mediator complex subunit 1)
- MYD88 (MYD88 innate immune signal transduction adaptor)
- MYDGF (myeloid derived growth factor)
- MYLK (myosin light chain kinase)
- NLRP3 (NLR family pyrin domain containing 3)
- PARP1 (poly(ADP-ribose) polymerase 1)
- PEBP1 (phosphatidylethanolamine binding protein 1)
- PF4 (platelet factor 4)
- PKD1 (polycystin 1, transient receptor potential channel interacting)
- PLG (plasminogen)
- POMC (proopiomelanocortin)
- POTEF (POTE ankyrin domain family member F)
- PPBP (pro-platelet basic protein)
- PROCR (protein C receptor)
- PTAFR (platelet activating factor receptor)
- SELPLG (selectin P ligand)
- SERPINE1 (serpin family E member 1)
- SIRT1 (sirtuin 1)
- SPP1 (secreted phosphoprotein 1)
- TFPI (tissue factor pathway inhibitor)
- TGFB1 (transforming growth factor beta 1)
- TLR4 (toll like receptor 4)
- TNF (tumor necrosis factor)
- TNFRSF1A (TNF receptor superfamily member 1A)
- TNFRSF1B (TNF receptor superfamily member 1B)
- TREM1 (triggering receptor expressed on myeloid cells 1)
- TRIP10 (thyroid hormone receptor interactor 10)
